Disease: congenital nongoitrous hypothyroidism 4
Species: Danio rerio
Database: Alliance of Genome Resources disease annotations
Description: A congenital hypothyroidism characterized by a permanent thyroid deficiency present at birth and resulting from deficiency in TSH synthesis that has material basis in homozygous mutation in the TSHB gene on chromosome 1p13.
Identifier: DOID:0070123
Synonyms: CHNG4; deficiency of thyroid-stimulating hormone; ISOLATED THYROID-STIMULATING HORMONE DEFICIENCY; isolated thyrotropin deficiency; pituitary cretinism; TSHB-RELATED CONDITION
Parent terms: is a autosomal recessive disease; is a Congenital Nongoitrous Hypothyroidism
Evidence codes: IEA electronic annotation

Associated genes (1):
- tshba (thyroid stimulating hormone subunit beta a): implicated via orthology, IEA based on TSHB (Hsa)
